GO term: positive regulation of opsonization
Species: Canis lupus familiaris
Database: Gene Ontology annotations
Description: Any process that activates or increases the frequency, rate or extent of opsonization.
Identifier: GO:1903028
Synonyms: up regulation of opsonization; up-regulation of opsonization; upregulation of opsonization
Parent terms: is a positive regulation of immune effector process; is a positive regulation of phagocytosis; is a regulation of opsonization
Regulates: positively regulates opsonization
Aspect: biological process
Evidence codes: IEA electronic annotation

Genes annotated directly (3):
- MYO18A (myosin XVIIIA): involved in, IEA
- COLEC10 (collectin subfamily member 10): involved in, IEA
- COLEC11 (collectin subfamily member 11): involved in, IEA
